Organism: Homo sapiens
Source: Enrichr library BioPlex 2017
Set type: proteins that physically interact with the named protein or belong to its complex
Resource: http://bioplex.hms.harvard.edu/

Genes (19):
- AHCYL2 (adenosylhomocysteinase like 2)
- ANKHD1 (ankyrin repeat and KH domain containing 1)
- BHLHA15 (basic helix-loop-helix family member a15)
- CDX1 (caudal type homeobox 1)
- CHCHD10 (coiled-coil-helix-coiled-coil-helix domain containing 10)
- CHST8 (carbohydrate sulfotransferase 8)
- CLEC3A (C-type lectin domain family 3 member A)
- DBNL (drebrin like)
- DIS3 (DIS3 exosome endoribonuclease and 3'-5' exoribonuclease)
- FBL (fibrillarin rRNA 2'-O-methyltransferase)
- JMJD6 (jumonji domain containing 6, arginine demethylase and lysine hydroxylase)
- LRRC1 (leucine rich repeat containing 1)
- LUC7L (LUC7 like)
- NAA10 (N-alpha-acetyltransferase 10, NatA catalytic subunit)
- RIPPLY2 (ripply transcriptional repressor 2)
- RSRP1 (arginine and serine rich protein 1)
- SCRIB (scribble planar cell polarity protein)
- TNFRSF13B (TNF receptor superfamily member 13B)
- ZNF579 (zinc finger protein 579)

Gene set: RBM23
